AGCCAGU
Homo sapiens, miEAA, miRBase Seed family mature

microRNAs (2):
hsa-miR-4676-5p, hsa-miR-575
